PIK3C2G (Homo sapiens): relations recorded in MSigDB transcription factor motif sets

PIK3C2G has its expression controlled by JUN; STAT4; STAT5A.